# PMID25726713-Compound-48

Organism: Homo sapiens
Source: DGIdb

Targets (4):
- CDK4 (cyclin dependent kinase 4): TTD
- CDK6 (cyclin dependent kinase 6): TTD
- MTOR (mechanistic target of rapamycin kinase): TTD
- SMO (smoothened, frizzled class receptor): TTD
